Organism: Homo sapiens
Source: ChEA3 tissue library, upper GI
Content: genes co-expressed with the factor in samples of this tissue

Co-expressed genes (300):
IL12A, UBE2CP1, PPP1R8P1, PABPC1P4, MKRN5P, RPS2P39, DIRC1, RP11-161H23.10, AC004754.3, CXXC1P1, TMEM177, RPL36AP13, OR1J1, RPL29P3, FGF20, MCRIP2P1, RP11-308D16.2, NIPA1, MTND4P13, NAV2, SUCLG2P2, NYNRIN, GANC, GJA5, TSSK3,
UTP20, RP11-334L9.1, H2BC10, PLEKHA2, POPDC2, ZNF749, IQANK1, EIF4B, RP11-476B13.2, WWOX, RPS2P6, CHCHD4, ITPRIPL2, CRAT, AC005300.5, SORD2P, SYT10, CEP192, RPS14P8, ERCC6L2, ZNF680, GYPE, CSF1, STS, ATP5MC2P1,
RNF166, SIGLEC16, PLGLB2, H2BC17, AP000925.2, DYNC1H1, PCGF3, EPB41, RPL23AP2, H3C2, BCL2L13, AKAP13, H2BC13, ZFAT, EHBP1, CMKLR1, IL6ST, TAOK1, STAB2, SMG1, ZBTB41, WASH4P, PNMA6A, H1-3, H3-7,
RSU1P3, ARHGEF25, CICP14, ACKR5, ZDHHC20, AC069257.6, ADPRHL1, WDFY3, STEAP3, SPTLC1, RAB27B, RPL23AP42, PRKD1, CSPG4, C1QTNF3-AMACR, NUMA1, NDUFS1, SMG1P1, PDE5A, USP34, MAPKBP1, CTC-471F3.5, RPL7AP71, PLCG2, CSPG4P11,
ACTG1P10, ANKRD18EP, AC068279.3, HMGN4, SUMO2P8, DES, UBE2SP2, PRICKLE2, TNFRSF6B, RP11-611O2.3, TLCD4-RWDD3, ERC1, OR2C3, TBC1D14, ATP23, HIVEP2, FZD3, RNF26, HDAC7, AF131215.1, KRT18P57, SPTBN1, RP11-267M23.6, BIRC6, RIC1,
FAT1, OS9, UNC13B, ACTG1P3, DLG1, MSL3B, LMOD1, C20orf204, C6orf47, AC092835.2, ARHGEF11, SYNM, MLEC, RP11-488L18.4, DOCK1, H3C15, H3C14, NDUFAF4P3, ZNF808, RP11-777B9.5, TFPI2, RPL13P4, ZNF98, MTHFD1P1, BEND3P3,
IGHG4, ALX3, CYP19A1, RP11-1280N14.3, CTC-281F24.5, ZNF460, CXXC1, SLC38A12, HAPSTR1, UNC45A, ZNF410, POLDIP2, MYL9, MARCHF1, FHL1, RP11-475I24.9, UHRF2P1, CSNK1A1, KRT8P46, DNM1P51, RP11-403F21.4, ADAMTS7, HERC1, TBC1D3B, MACF1,
YAP1, RIMBP3C, C8B, HDAC3, SLCO5A1, ADGRE1, SUN2, H2BC3, ADH1A, R3HCC1, IQSEC2, KRT18P7, HMCN2, HSD3BP5, RP11-522B15.6, ZNF710, TAS2R31, LRRC37A15P, PRR13P1, RAB11FIP1P1, OPLAH, PHB1P9, RP11-50E11.2, AC093724.2, CEMIP,
TIAM1, RMDN2, NOP14, MAX, KRT18P60, NKD1, PDXDC1, TRIM17, ATL3, LDHAL6B, RP11-49K24.5, PDPK2P, BMS1P22, CTB-75G16.1, RP11-170L3.4, RP11-305O4.2, RP1-37M3.8, CTC-232P5.4, CPSF1P1, GAPDHS, FBXW11, YTHDF3, RBBP4P2, RP11-815J4.6, AMOTL1,
FGL1, RIOX1, FDPSP7, NRN1L, TTN, ZFY, RPSAP52, MYH7, FTH1P24, RP5-1173I20.1, RP11-23J9.7, CTD-2331H12.5, TPM1, ORM1, NUTM2B, MALL, SIGLEC6, CTB-78O21.1, CTC-459F4.6, RP11-748H22.1, AHNAK, KRT18P34, MPRIP, API5, INPP5A,
HMGN2P28, UBE2L2, CUL9, TAS2R19, MUC22, FDPS, TEPSIN, OR5E1P, ALDH3B2, RP11-236F9.2, FMO2, PRSS51, SPDYE2, HCG27, FAM91A3P, RC3H2, RP11-495P10.10, HNRNPA1P7, HUWE1, BLTP1, CICP16, BAHD1, AF011889.5, CTC-250P20.2, RP11-100G15.12,
NDUFV2P1, ZP3RP, KRT8P47, LTBP2, SPDYE2B, ZBTB45P2, CLIC4, ZRANB1, SMG1P5, LAMC1, ENPP7P4, RP11-274B21.2, TUBA3D, CHRM1, MYCBP2, H1-5, VWFP1, VPS13D, DDIT4L, MARVELD1, ZNF101P2, CDRT15, SLCO4A1, RNY4P13, CPO

Transcription factor: ZNF805 (zinc finger protein 805)
